Organism: Xenopus laevis
Source: Gene Ontology annotations
Aspect: biological process
Evidence codes: ISS sequence or structural similarity

Genes annotated directly (2):
- nudt21.L (nudix hydrolase 21 L homeolog): acts upstream of or within, ISS
- cpsf6.S (cleavage and polyadenylation specific factor 6 S homeolog): acts upstream of or within, ISS

GO term: mRNA alternative polyadenylation
The process of generating multiple mRNA molecules with variable 3'-end length formation from a given pre-mRNA by differential use of cleavage and polyadenylation signals (pA signals).
Identifier: GO:0110104
Parent terms: is a mRNA 3'-end processing
